Transcription factor: RME1 (Rme1p)
Species: Saccharomyces cerevisiae
Database: TFLink, small- and large-scale evidence

Targets (556):
RCR1, SPI1, PAH1, BGL2, SPO19, FOX2, GAP1, ECM8, FMS1, TMA10, STB2, VID24, POM33, SUT1, LEU9, MBF1, YPI1, MPC54, EST2, YPS3, PDC6, RIP1, CLN1, AIM25, RPS11B,
DFR1, CDC55, AIM33, SAL1, APL1, RAT1, SFG1, SMI1, PHO11, UBC8, SHC1, PHO12, MSR1, YHP1, RNR3, HAL1, NUT2, RHB1, YDJ1, ZEO1, OYE3, MBA1, DUO1, CPR6, SRV2,
DCS2, CNM67, COX23, MRP21, COQ11, RAD59, THI72, ALD4, RKR1, UTR2, GFD2, RPL22A, PSY4, YHB1, PRP45, CWP1, UBC4, PRE6, FLO11, ALD2, BCS1, RAS1, PDR16, FRE3, HSP42,
CWC15, ARO9, HSC82, RRP12, PHO5, HSP82, NRT1, DEF1, HXT1, IMP3, ERG5, RRT5, RTA1, LAP3, MDM30, ASG7, GPI18, RPL20A, MAM33, LSM7, CCS1, HSP26, VBA3, CPR1, SEC59,
SFL1, ECI1, YPS6, MFA2, RPL41A, MST1, RTS2, LSM3, ATG41, MRN1, ATG12, MIG3, YME1, SEN2, MRH1, PRC1, RIO2, LOH1, PAU5, LYS20, HMX1, GPH1, SSU1, CTL1, PRP38,
TIR1, OST6, YPK2, BXI1, SOM1, VPS28, PHO3, RPG1, SFA1, GRE1, RPL26A, ICP55, HXT5, MFA1, POX1, GIS4, TIM23, CTT1, SSA4, IMD4, PBY1, MDG1, PLB2, UBA1, RRN10,
HAP4, CDS1, RNR2, NDT80, PMP2, LYS12, DBP7, USB1, MUM3, PGM2, COX19, ADI1, CWC23, RPL31B, SRY1, SPC3, FTR1, TOK1, HEM12, AVT6, TRS33, RRT12, UTP5, CIT3, PFY1,
ADD37, GEX2, STR3, HYM1, CYT1, RCM1, SWE1, ENB1, PAU21, PFK27, PDC1, SOR2, POP3, REE1, INO1, DAL4, DMC1, RPL33A, ERC1, SSQ1, ADH7, RPA34, ISF1, SDS3, MFG1,
BTN2, RPL22B, RIX1, DFG16, BDH1, NUP120, LUC7, ADY2, MEC3, SAP190, BET2, ICL1, CSI2, PEX17, FLO5, CYS4, RSA1, HPF1, OLE1, ATG1, MUD2, SSA1, ICE2, MSI1, HEF3,
ZRT1, AMD2, ESC2, JEN1, FMP40, PHM7, MSH2, HCH1, MIH1, NMD4, SAM3, MET3, CWP2, GYP7, DBF2, IRA1, PEP4, SPS4, TIR4, UTH1, TRX2, SCO1, NAB6, APE1, HIF1,
MRPL13, GAT3, IRC13, OAC1, SDH2, ECL1, YBP1, RED1, RPL1B, DIT1, IMA1, PRM2, ITR1, DIP5, MCD1, FRE4, SMF1, SND2, BAP3, GLO1, FRT2, SIT1, HXT10, PGA3, BMH2,
RLI1, OPY1, ORM2, FAA1, CLN2, HMS1, SPS2, MAC1, SSP1, SAS5, ECM29, GRE2, MEF1, LSM2, PRM1, IAH1, LIN1, PRM4, PDR10, NCE103, HHT1, AAT2, ACS2, RPL34B, BIO3,
SIW14, SPT2, NEO1, PMP1, MRF1, UPS2, PGA1, AGA2, SSE2, HOC1, PPH21, VPS15, MRP8, STF2, SUC2, SPG4, RPL17A, PRE10, ACA1, FET3, NCP1, NTR2, IRA2, STO1, TRX1,
RIO1, MRM2, FLO1, RUP1, SAM2, CAP1, KAR4, DAL5, HSP12, FBP1, ADE6, TFA2, IGD1, COX12, ZPS1, RFA2, IRC8, SIP4, ARC35, OYE2, ADY4, DAL2, IME1, ADR1, ATP12,
PXA2, EUG1, ELO1, ISA2, SUL1, UBP5, NUP188, LEU3, COX6, MNT3, SIS1, BIT61, SNX3, ACT1, TEP1, CHL4, NTG1, RSM28, GLO4, CTS1, CTS2, PSY3, MST28, TMS1, CMK2,
SGA1, SMB1, CYB2, PAU1, NRG1, UGO1, HEM4, XYL2, DAL1, CST9, PEX18, SGT2, ATE1, HXK2, TDA2, LDS2, HRD3, RDI1, SBP1, PCL10, RIM21, CDC53, SPC2, ARN1, ULI1,
TUS1, SSE1, FZF1, HST4, ACO2, YEF1, ZRT2, SRD1, SWI1, GTR1, ALD5, PEX3, VPS21, TRM5, HPR1, OPT2, FUS1, SFT1, GCV2, FKS3, FIT3, HUA2, UGA3, QDR3, PDC5,
YSR3, MVD1, PRM8, RTS3, PHO89, CAT2, KHA1, CYC2, GIP2, IDH2, HSP150, BNI4, DIA4, RPS22B, RNR4, LEE1, CWC24, RPL27B, HXT11, COS5, FRM2, PAU7, MKC7, SFC1, FIG1,
MCT1, HYR1, DIT2, GEX1, GPG1, COX5A, NBP2, RPI1, CTF19, GOR1, MNN1, VPS74, ARG4, ROT1, GSC2, BUR2, FIG2, PRE5, AGA1, POL12, TMA20, RPL7B, RPL42A, IZH4, UME6,
ALD3, TRX3, RME1, HXT12, IMD1, CYC1, PMA2, PHR1, MAL32, OSW2, AGX1, GLY1, MIX17, PAU14, DIA1, NCR1, NUP100, AIM20, DNF3, GAS5, PNS1, SPO20, NET1, THI7, MET32,
FET4, ORC2, STI1, HOP1, SCP1, ASH1, ENA2, NUP42, ARG1, CAX4, PHD1, AUS1, FRS1, GLG1, OM14, BIO5, BAT2, REX3, URH1, ACS1, PRM5, MAL12, MIP6, GET3, GPM2,
MOT1, GPX2, MET2, GOS1, OXR1, FSH1, YUH1, POL31, TKL2, GAL3, SAP4, TCA17, ENT4, TPN1, PRP16, MGR3, IZH3, RDS3, CUP1-2, RMA1, THI22, PUG1, YNK1, CDC21, KAR2,
MSS1, ARO10, PMA1, CYK3, LHS1, AYR1
